Compound: PD228129
Species: Homo sapiens
Database: Probes & Drugs

Targets (9):
- POLB (DNA polymerase beta): biochemical pActivity 4.05
- HPGD (15-hydroxyprostaglandin dehydrogenase): biochemical pActivity 4.45
- TGR: biochemical pActivity 4.4
- MAPT (microtubule associated protein tau): biochemical pActivity 4.8
- PSMD14 (proteasome 26S subunit, non-ATPase 14): biochemical pActivity 4.75
- KMT2A (lysine methyltransferase 2A): biochemical pActivity 4.9
- F2 (coagulation factor II, thrombin): biochemical pActivity 4.88
- MEN1 (menin 1): biochemical pActivity 4.9
- ALDH1A1 (aldehyde dehydrogenase 1 family member A1): biochemical pActivity 4.85
